# monosaccharide biosynthetic process

Organism: Homo sapiens
Source: Harmonizome dataset GO Biological Process Annotations 2015
Set type: biological process

The chemical reactions and pathways resulting in the formation of monosaccharides, polyhydric alcohols containing either an aldehyde or a keto group and between three to ten or more carbon atoms. (Gene Ontology, GO_0046364)

Genes (55):
SLC25A13 PC G6PC2 RBP4 FBP1 PGD SLC25A11 G6PD GOT2 PRKACG SLC25A10 PGAM2 GAPDH PPARGC1A PCK1 PGAM1 ATF4 MDH2 SDS GPD1 PRKACB GOT1 PGK1 SLC25A12 ATF3
CRTC2 PRKACA SLC25A1 CHST15 G6PC3 GPI ALDOC ALDOA PMM2 AKR1A1 ENO2 PFKFB1 CRY1 TKT GPD2 RGN ENO3 ENO1 G6PC1 PCK2 PGM1 TPI1 GAPDHS PER2 TALDO1
SORD ALDOB MDH1 FBP2 PMM1

Link: http://amigo.geneontology.org/amigo/term/GO:0046364
